Organism: Homo sapiens
Source: Rat Genome Database Pathway Ontology annotations
Evidence codes: EXP inferred from experiment

Genes annotated directly: EXP from SMPDB (4):
F2 GGCX NQO1 VKORC1

Pathway: vitamin K metabolic pathway
Those metabolic reactions involving vitamin K - a fat-soluble vitamin which represents a group of related compounds. The K1 form is found in plants; other forms are synthesized by bacteria, including species present in the microflora of the human gut. Vitamin K is an essential cofactor in the modification reaction of vitamin K-dependent proteins.
Identifier: PW:0001016
Parent terms: is a fat-soluble vitamin metabolic pathway
Child terms with annotated genes: vitamin K cycle pathway (2)
